Organism: Canis lupus familiaris
Source: Gene Ontology annotations
Aspect: biological process
Evidence codes: IEA electronic annotation

Genes annotated directly (1):
- KNL1 (kinetochore scaffold 1): involved in, IEA

Further genes annotated to more specific terms (1):
CENPC

GO term: attachment of meiotic spindle microtubules to kinetochore
The cellular process in which spindle microtubules become physically associated with the proteins making up the kinetochore complex in meiosis.
Identifier: GO:0051316
Synonyms: attachment of spindle microtubules to meiotic chromosome
Parent terms: is a attachment of spindle microtubules to kinetochore; is a meiotic cell cycle process; part of meiotic metaphase chromosome alignment
Child terms with annotated genes: spindle attachment to meiosis I kinetochore (1)
